spermatogenesis
Danio rerio, ZFIN single-gene phenotypes, by affected structure or process

The developmental process by which male germ line stem cells self renew or give rise to successive cell types resulting in the development of a spermatozoa.

Identifier: GO:0007283
Synonyms: generation of spermatozoa
Parent terms: is a developmental process involved in reproduction; is a male gamete generation
Child terms with annotated genes: spermatogonial cell division (1); spermatid differentiation (2)
Aspect: biological process

Genes whose perturbation gives this phenotype (20):
- adad1 (adenosine deaminase domain containing 1 (testis-specific)): (process quality) adad1<sa14397/sa14397> ZDB-PUB-230810-53
- ankle2 (ankyrin repeat and LEM domain containing 2): (arrested) ankle2<oi5/oi5> (AB) ZDB-PUB-220809-14
- ar (androgen receptor): (arrested) ar<ihb1225/ihb1225> (AB) ZDB-PUB-180601-5; (delayed) ar<ihb1225/ihb1225> (AB) ZDB-PUB-180601-5; (arrested) ar<zf2132/zf2132> ZDB-PUB-171212-12
- blm (BLM RecQ like helicase): (disrupted) blm<kh53/kh53> ZDB-PUB-210815-5
- brca2 (BRCA2 DNA repair associated): (arrested) brca2<hg5/hg5> ZDB-PUB-101027-46
- cdk21 (cyclin-dependent kinase 21): (arrested) cdk21<umb7/umb7> ZDB-PUB-190215-15
- cyp11a1.2 (cytochrome P450 family 11 subfamily A member 1, tandem duplicate 2): (disrupted) cyp11a1.2<ihb317/ihb317> (AB) ZDB-PUB-211222-9
- dmrt1 (doublesex and mab-3 related transcription factor 1): (disrupted) dmrt1<uc27/uc27> (AB) ZDB-PUB-161215-23; (arrested) dmrt1<zm00173004Tg/zm00173004Tg> ZDB-PUB-161215-23; (disrupted) dmrt1<zm00173004Tg/zm00173004Tg> ZDB-PUB-161215-23; 1 more
- fshb (follicle stimulating hormone subunit beta): (delayed) fshb<umo1/umo1> (AB) ZDB-PUB-141115-3
- fshr (follicle stimulating hormone receptor): (delayed) fshr<umo3/umo3> ZDB-PUB-150521-1
- gh1 (growth hormone 1): (delayed) gh1<umo9/+> (AB) ZDB-PUB-190123-5
- hsf5 (heat shock transcription factor 5): (decreased occurrence) hsf5<sg41/sg41> (AB) ZDB-PUB-181220-13
- igf3 (insulin-like growth factor 3): (delayed) igf3<zf3496/zf3496> (AB) ZDB-PUB-201208-32
- imo: (disrupted) imo<t30312/t30312> ZDB-PUB-110602-17
- lamc1 (laminin subunit gamma 1): (disrupted) lamc1<cz61/cz61> (WIK) ZDB-PUB-100112-8
- mlh1 (mutL homolog 1, colon cancer, nonpolyposis type 2 (E. coli)): (disrupted) mlh1<hu1919/hu1919> (AB/TL) ZDB-PUB-080227-5; (disrupted) mlh1<hu1919/hu1919> (AB/TL) ZDB-PUB-070210-16; (disrupted) mlh1<hu1919/hu1919> (TL) ZDB-PUB-080227-5
- rbm46 (RNA binding motif protein 46): (disrupted) rbm46<zf3601/zf3601> ZDB-PUB-210202-22
- sycp1 (synaptonemal complex protein 1): (disrupted) sycp1<t32228/t32228> ZDB-PUB-110602-17
- sycp2 (synaptonemal complex protein 2): (disrupted) sycp2<t31556/t31556> ZDB-PUB-110602-17
- unm_t30421: (arrested) unm_t30421<t30421/t30421> ZDB-PUB-190215-15

Further genes annotated to more specific terms (2):
- ythdc2 (YTH domain containing 2)
- tert (telomerase reverse transcriptase)
